Phospholipid Biosynthesis
Mus musculus, SMPDB, Enrichment Map gene sets

Identifier: SMP0000025
Note: members projected from human orthologs

Genes (24):
Agpat1, Cdipt, Cds1, Chat, Chka, Crls1, Dgka, Gde1, Gpam, Gpd1, Gpd2, Lypla1, Pcyt1a, Pemt, Pgs1, Phospho1, Pisd, Pla2g15, Pla2g2d, Pld2, Plpp1, Ptdss1, Ptdss2, Ptpmt1
